# lysosomal protein catabolic process

Organism: Homo sapiens
Source: Gene Ontology annotations
Aspect: biological process
Evidence codes: IBA biological aspect of ancestor; IDA direct assay; IEA electronic annotation; IMP mutant phenotype; ISS sequence or structural similarity

Any cellular protein catabolic process that takes place in a lysosome.

Genes annotated directly (13):
- CLN3 (CLN3 lysosomal/endosomal transmembrane protein, battenin): involved in, ISS; IEA
- CST7 (cystatin F): involved in, IDA PMID:15752368; IDA (occurs in dendritic cell) PMID:22365146
- CTSH (cathepsin H): involved in, IDA PMID:15752368
- GBA1 (glucosylceramidase beta 1): involved in, IDA (has input SNCA; occurs in substantia nigra; has input SNCA; occurs in striatum) PMID:26392287
- LAMP2 (lysosome associated membrane protein 2): involved in, IMP PMID:24880125
- PLBD1 (phospholipase B domain containing 1): involved in, IDA PMID:40146846
- SMURF1 (SMAD specific E3 ubiquitin protein ligase 1): involved in, ISS
- SMURF2 (SMAD specific E3 ubiquitin protein ligase 2): involved in, ISS; IEA
- SORL1 (sortilin related receptor 1): involved in, IDA PMID:26858303
- TPP1 (tripeptidyl peptidase 1): involved in, IBA
- VMA12 (vacuolar ATPase assembly factor VMA12): involved in, IMP PMID:28296633
- VMA22 (vacuolar ATPase assembly factor VMA22): involved in, IMP PMID:28296633
- VPS13A (vacuolar protein sorting 13 homolog A): involved in, IMP PMID:30709847

Identifier: GO:1905146
Synonyms: cellular protein breakdown in lysosome; cellular protein catabolic process in lysosome; cellular protein catabolism in lysosome; cellular protein degradation in lysosome; lysosomal protein catabolism; lysosomal protein degradation
Parent terms: is a protein catabolic process in the vacuole
